ITGB1
Homo sapiens, Harmonizome dataset Hub Proteins Protein-Protein Interactions

integrin, beta 1 (fibronectin receptor, beta polypeptide, antigen CD29 includes MDF2, MSK12). Integrins are heterodimeric proteins made up of alpha and beta subunits. At least 18 alpha and 8 beta subunits have been described in mammals. Integrin family members are membrane receptors involved in cell adhesion and recognition in a variety of processes including embryogenesis, hemostasis, tissue repair, immune response and metastatic diffusion of tumor cells. This gene encodes a beta subunit. Multiple alternatively spliced transcript variants which encode different protein isoforms have been found for this gene. [provided by RefSeq, Jul 2008] (NCBI Entrez Gene Database, 3688)

Link: http://www.ncbi.nlm.nih.gov/gene/3688
Set type: hub protein
Association: protein-hub protein associations from aggregated protein-protein interaction data
Measurement: association by data aggregation

Genes (124):
- ACAP1 (ArfGAP with coiled-coil, ankyrin repeat and PH domains 1)
- ACTN1 (actinin alpha 1)
- ACTN3 (actinin alpha 3)
- ACTN4 (actinin alpha 4)
- ADRA1A (adrenoceptor alpha 1A)
- AKT1 (AKT serine/threonine kinase 1)
- ANGPTL4 (angiopoietin like 4)
- ANKS1B (ankyrin repeat and sterile alpha motif domain containing 1B)
- APBA1 (amyloid beta precursor protein binding family A member 1)
- ARHGAP5 (Rho GTPase activating protein 5)
- CAMK2A (calcium/calmodulin dependent protein kinase II alpha)
- CANX (calnexin)
- CAV1 (caveolin 1)
- CAV2 (caveolin 2)
- CAV3 (caveolin 3)
- CD151 (CD151 molecule (Raph blood group))
- CD36 (CD36 molecule (CD36 blood group))
- CD46 (CD46 molecule)
- CD47 (CD47 molecule)
- CD63 (CD63 molecule)
- CD81 (CD81 molecule)
- CD82 (CD82 molecule)
- CD9 (CD9 molecule)
- CLDN11 (claudin 11)
- COL1A1 (collagen type I alpha 1 chain)
- CRKL (CRK like proto-oncogene, adaptor protein)
- CSF2RB (colony stimulating factor 2 receptor subunit beta)
- CSK (C-terminal Src kinase)
- CSPG4 (chondroitin sulfate proteoglycan 4)
- DAB1 (DAB adaptor protein 1)
- DOK1 (docking protein 1)
- EPS8 (EGFR pathway substrate 8, signaling adaptor)
- FBLN1 (fibulin 1)
- FBLN2 (fibulin 2)
- FBXO2 (F-box protein 2)
- FGA (fibrinogen alpha chain)
- FHL2 (four and a half LIM domains 2)
- FLNA (filamin A)
- FLNB (filamin B)
- FLT4 (fms related receptor tyrosine kinase 4)
- FN1 (fibronectin 1)
- GULP1 (GULP PTB domain containing engulfment adaptor 1)
- HGH1 (HGH1 cochaperone)
- HSPD1 (heat shock protein family D (Hsp60) member 1)
- HSPG2 (heparan sulfate proteoglycan 2)
- ICAM4 (intercellular adhesion molecule 4 (Landsteiner-Wiener blood group))
- IGF1R (insulin like growth factor 1 receptor)
- ILK (integrin linked kinase)
- ITGA1 (integrin subunit alpha 1)
- ITGA10 (integrin subunit alpha 10)
- ITGA11 (integrin subunit alpha 11)
- ITGA2 (integrin subunit alpha 2)
- ITGA3 (integrin subunit alpha 3)
- ITGA4 (integrin subunit alpha 4)
- ITGA5 (integrin subunit alpha 5)
- ITGA6 (integrin subunit alpha 6)
- ITGA7 (integrin subunit alpha 7)
- ITGA8 (integrin subunit alpha 8)
- ITGA9 (integrin subunit alpha 9)
- ITGAV (integrin subunit alpha V)
- ITGB1 (integrin subunit beta 1)
- ITGB1BP1 (integrin subunit beta 1 binding protein 1)
- ITGB1BP2 (integrin subunit beta 1 binding protein 2)
- ITGB5 (integrin subunit beta 5)
- L1CAM (L1 cell adhesion molecule)
- LAMA1 (laminin subunit alpha 1)
- LGALS1 (galectin 1)
- LGALS2 (galectin 2)
- LGALS3 (galectin 3)
- LGALS3BP (galectin 3 binding protein)
- LGALS8 (galectin 8)
- LGALS9 (galectin 9)
- LTB (lymphotoxin beta)
- MAP4K4 (mitogen-activated protein kinase kinase kinase kinase 4)
- NCKIPSD (NCK interacting protein with SH3 domain)
- NF2 (NF2, moesin-ezrin-radixin like (MERLIN) tumor suppressor)
- NME1 (NME/NM23 nucleoside diphosphate kinase 1)
- NME2 (NME/NM23 nucleoside diphosphate kinase 2)
- NMRK2 (nicotinamide riboside kinase 2)
- PDIA3 (protein disulfide isomerase family A member 3)
- PECAM1 (platelet and endothelial cell adhesion molecule 1)
- PLAUR (plasminogen activator, urokinase receptor)
- PPP2CA (protein phosphatase 2 catalytic subunit alpha)
- PRKCA (protein kinase C alpha)
- PRKCB (protein kinase C beta)
- PRKCE (protein kinase C epsilon)
- PRKCG (protein kinase C gamma)
- PTK2 (protein tyrosine kinase 2)
- PTK2B (protein tyrosine kinase 2 beta)
- PXN (paxillin)
- PZP (PZP alpha-2-macroglobulin like)
- RAB21 (RAB21, member RAS oncogene family)
- RAB25 (RAB25, member RAS oncogene family)
- RAB5A (RAB5A, member RAS oncogene family)
- RAB8B (RAB8B, member RAS oncogene family)
- RABGAP1 (RAB GTPase activating protein 1)
- RACK1 (receptor for activated C kinase 1)
- RELN (reelin)
- RFC1 (replication factor C subunit 1)
- RGS12 (regulator of G protein signaling 12)
- SEMA7A (semaphorin 7A (JohnMiltonHagen blood group))
- SHC1 (SHC adaptor protein 1)
- SLC2A4 (solute carrier family 2 member 4)
- SLC3A2 (solute carrier family 3 member 2)
- SNAPC4 (small nuclear RNA activating complex polypeptide 4)
- SPARC (secreted protein acidic and cysteine rich)
- SPP1 (secreted phosphoprotein 1)
- SRC (SRC proto-oncogene, non-receptor tyrosine kinase)
- TGM2 (transglutaminase 2)
- TGOLN2 (trans-golgi network protein 2)
- THBS1 (thrombospondin 1)
- TIMP2 (TIMP metallopeptidase inhibitor 2)
- TLN1 (talin 1)
- TMEM158 (transmembrane protein 158)
- TNC (tenascin C)
- TNS2 (tensin 2)
- TSPAN3 (tetraspanin 3)
- TSPAN4 (tetraspanin 4)
- VCAM1 (vascular cell adhesion molecule 1)
- VCAN (versican)
- VCP (valosin containing protein)
- VEGFB (vascular endothelial growth factor B)
- VTN (vitronectin)
- YWHAB (tyrosine 3-monooxygenase/tryptophan 5-monooxygenase activation protein beta)
